# Neutrophil and Macrophage Function in Systemic Lupus Erythematosus

Organism: Homo sapiens
Source: Enrichr library Elsevier Pathway Collection
Set type: genes taking part in a curated pathway
Resource: http://www.transgene.ru/disease-pathways/

Genes (31):
- BCAR1 (BCAR1 scaffold protein, Cas family member)
- CRP (C-reactive protein)
- DOCK1 (dedicator of cytokinesis 1)
- FCGR2A (Fc gamma receptor IIa)
- FCGR3A (Fc gamma receptor IIIa)
- FCGR3B (Fc gamma receptor IIIb)
- IFNA1 (interferon alpha 1)
- IFNB1 (interferon beta 1)
- IL12B (interleukin 12B)
- IL6 (interleukin 6)
- IRAK1 (interleukin 1 receptor associated kinase 1)
- IRAK4 (interleukin 1 receptor associated kinase 4)
- IRF3 (interferon regulatory factor 3)
- IRF5 (interferon regulatory factor 5)
- IRF7 (interferon regulatory factor 7)
- ITGAM (integrin subunit alpha M)
- ITGB2 (integrin subunit beta 2)
- LAT (linker for activation of T cells)
- LCP2 (lymphocyte cytosolic protein 2)
- MFGE8 (milk fat globule EGF and factor V/VIII domain containing)
- MYD88 (MYD88 innate immune signal transduction adaptor)
- PTK2 (protein tyrosine kinase 2)
- PXN (paxillin)
- RAC1 (Rac family small GTPase 1)
- SYK (spleen associated tyrosine kinase)
- TLR7 (toll like receptor 7)
- TLR9 (toll like receptor 9)
- TNF (tumor necrosis factor)
- TRAF6 (TNF receptor associated factor 6)
- VAV1 (vav guanine nucleotide exchange factor 1)
- ZAP70 (zeta chain of T cell receptor associated protein kinase 70)
